short interphase microtubules present in increased numbers
Schizosaccharomyces pombe, PomBase single-locus phenotype annotations

A cell phenotype observed in the vegetative growth phase of the life cycle in which a cell contains more, and shorter, cytoplasmic microtubules than normal during interphase of the mitotic cell cycle.

Identifier: FYPO:0004539
Synonyms: short cytoplasmic microtubules present in increased numbers during interphase of mitotic cell cycle; short cytoplasmic microtubules present in increased numbers during mitotic interphase; short interphase cytoplasmic microtubules present in increased numbers; short interphase microtubules present in greater numbers; short interphase microtubules present in increased numbers during vegetative growth
Parent terms: is a microtubules present in increased numbers; is a short interphase microtubules

Genes whose perturbation gives this phenotype (3):
- alp7 (kinetochore-associated protein Alp7): alp7-NLS (fusion_or_chimera, Not assayed or wild type, microscopy) PMID:19696784
- alp4 (gamma tubulin complex GCP2 subunit Alp4): alp4-1891 (unknown, Not assayed or wild type, microscopy) PMID:15772152
- alp11 (tubulin-specific chaperone cofactor B): alp11-924 (partial_amino_acid_deletion, Not assayed or wild type, microscopy) PMID:10473641
